Relations of Homo sapiens RAB3B in MSigDB transcription factor motif sets, through Pathway Commons

RAB3B has its expression controlled by STAT5B.